Organism: Homo sapiens
Source: Harmonizome dataset Roadmap Epigenomics Histone Modification Site Profiles
Set type: histone modification site profile
Association: gene-histone modification site profile associations by modification of histone near gene in cell or tissue
Measurement: histone DNA-binding by ChIP-seq

Genes (2159):
MIR591, C3AR1, NT5C1A, RIMS2, CFDP1, RMI2, IL17D, NDUFV3, CFAP44, RERG, MYD88, LINC02909, DUSP18, SMPDL3A, MAP3K13, H2BC17, LRRC71, NUP133, CDA, CENPH, FHIP1A, SEC22A, SNORA16A, FLJ45513, SEC14L5,
P2RX6P, FHIT, LINC00486, PIM2, CDKL4, LOC286238, FPR3, COX11, FPGT, AKAP7, POC1A, SNORA74B, LOC100129034, IDUA, SGCG, APOC3, SPATA33, GTPBP10, RNASE4, MIR3193, RFTN1, AVPI1, SHH, NEURL2, GAS5,
SLC26A2, KCNJ9, FANCF, B4GALNT1, SPTB, MATR3, SDSL, PPIL3, RNF32-DT, ACOX2, NAALAD2, ABCA5, PCSK1, SMIM11, CNIH3, RAMAC, CZIB, HLF, GPR161, ABRAXAS1, GCNT3, GLMP, RRAGD, TEPSIN, AASDH,
APEX1, DMAC2, SH2D5, LOC257396, DBF4B, MGC12916, LINC00473, APOL6, POLR3G, MOCS2, CENPV, RAB3C, FAM76A, PCSK4, RARRES1, PRCP, SNORD59A, COQ9, GALNT18, MAP9, SPEG, ETNPPL, ITGA1, STARD10, EBI3,
MACROH2A2, H2BC26, ACACA, BBX, SPOUT1, MYOM3, NAPRT, IGFBP6, NPY1R, SLCO4C1, LRRC1, S100A12, MOV10, SMYD4, ATG10, NTRK3, CFAP92, SFTPB, SPC25, DHX35, PMM2, RRAD, PPM1N, DHFR, POLR2F,
CFAP161, PET117, MTERF4, C9orf72, MFN2, COLEC12, MC4R, CNN1, RPP40, BATF3, SOCS1, RNF166, SLC41A3, MIR19A, CIMAP1D, PARS2, GTF3C3, CAMTA2, MARK1, FMOD, IGSF9, SRP9, FBF1, CYP46A1, SPTLC3,
SLC26A6, SLFN12, MAPK11, KLHL18, LINC00619, RPS6KB2, SORD, BCL10, NOL3, MIR4309, MCTP1, NPNT, CSF2, RAB27A, ETS2, PDP2, CETN4P, PEAK3, HSPB6, LINC00111, NUCB2, F11R, DDX12P, ZNF875, SCPEP1,
KIZ, DOK6, RABGAP1L, BSN, AP5S1, MIR628, CXCR5, SNRPD3, JMJD7, RARG, CASQ1, RNF152, RIC8B, CTNNBIP1, NEU3, BCAS3, CMC1, ATP5ME, OXSM, SOD2, PPIB, SNX32, PLEKHA1, FAM162B, MDFI,
LGI4, LIPG, C16orf46, RCBTB1, DAND5, MIR301A, TIMM29, LINC02716, IFI27L2, NUP107, GMEB1, ADA, CTU1, LIX1L, CCDC61, NT5C3B, RAB4B, ALG14, DNAAF4-CCPG1, SNORD54, METTL18, RFWD3, PITHD1, CMKLR2, SRSF7,
MIR320C1, ICAM1, DHRS12, SLC2A3, FBXO17, MFN1, MFAP2, CAT, LTC4S, CXXC1P1, MRPL46, EDEM2, G0S2, CAMK4, MPV17L2, PPFIA3, S100P, ELP1, FASTK, MIR18A, NOL9, ECM2, LRMDA, CAPNS1, GRIN2A,
MIR302D, HOXB7, GTF2E1, HOXC11, ALDH5A1, ART5, ASAH2B, NEURL4, SENP7, CISD3, SLFN12L, FAM162A, FAM156A, MIR92B, ARB2A, ABTB1, PIGK, PTGER3, SCARNA20, EGOT, SNORA52, OSGEPL1, FUT4, RRAGC, MED29,
MTHFD2L, RBL2, DELE1, NUDT16, NOP2, KLHL25, RRP15, POP4, LMNTD1, ETFA, ALG8, LOC728819, PER3, FMO4, ISY1-RAB43, CKMT2, CPM, GORASP2, PAQR3, NBR2, HYKK, PPP1R1B, ACADSB, IP6K1, LINC01587,
CREG2, SNORA6, GNPTAB, DPH5, HDHD3, CD8A, LIFR, PAFAH1B3, LGALS8-AS1, CCDC134, XTBD1, FKBP15, PPFIBP2, ACAD9, PTDSS2, GRN, DTX3L, EXOSC5, CMYA5, ARHGAP42, CLCN4, MYG1, FBXO16, SNORD104, CMTM3,
LINC02694, PHKG1, SCARNA16, MEGF10, HNRNPUL1, ERI2, MFSD8, PIWIL2, HEATR1, MTA3, MIR3684, RALGAPA2, FABP4, MMP7, RNLS, METTL25, MYDGF, BLOC1S5-TXNDC5, RGS5, BOLA3, MIMS1, ARMH4, AP4M1, DEPDC5, MSRA,
LSM4, SLC25A19, HAS1, PCLO, EME1, RAPGEF6, POLR2B, LOC728752, NPHP1, CACNA2D3, FAM186A, LZTFL1, ADGRG6, OXCT1, NDUFAF8, DAPK2, LOC221122, BORCS8-MEF2B, MIR4734, BHMT2, INAVA, SNORD58C, DIAPH3, CFAP210, CYP2U1,
MIPOL1, RECQL5, ARSG, GTSE1, CNOT9, EXOSC7, SNORA70, ESYT3, RCAN1, NAPG, NID1, HOXA13, CYP24A1, SAMD12, OXLD1, BGLAP, EFNA4, ATXN7L2, KCNMB1, SSH3, RBM5-AS1, APOM, CHST14, FAM3A, BMPR1B,
CUTC, ADPRH, LTV1, ADAMTS19, HDAC5, MYO5A, BCL2A1, BPHL, SNORA33, MPHOSPH6, METTL2A, KIAA1328, MRPS11, NLRP14, C11orf65, PAK6-AS1, MLH3, MIR3655, GOLGA1, MIR4251, LRRC49, ARHGEF28, EFHD2, LY6K, AGTPBP1,
SPATA2L, FAM149A, MPV17, MCM3, DSCC1, HOXA10-HOXA9, C4orf33, KY, PLAAT4, MPP3, MRPL58, SLC25A12, SAAL1, AOX1, SLC25A18, HYAL3, VPS50, FLJ30679, CCDC62, PNMA8A, ENKD1, ATXN7L1, POLA2, MTG2, FRMD3,
ACER2, SPR, MRPS15, CIMIP6, CCDC137, HDAC11, PECAM1, GALNT11, CFAP36, ALG10, PPT1, EFTUD2, CCDC34, CRELD2, STK33, ALKBH1, NDEL1, C2CD2L, SARM1, SLC36A4, GSPT1, SAT2, METTL8, SPATA2, GAA,
AIP, DMAP1, EAF2, DCTN3, SH3TC2, CANT1, ANKRD29, FMO1, LRRC31, SH3BGR, MIOS, SNRNP25, CENPO, CNPPD1, GALNT1, EREG, ALG3, ECI1, LARS2, MELTF-AS1, PON2, RELL2, GPRC5C, PLA2G5, MIR425,
PUS3, ARL6, DARS2, HACD1, ISLR2, DHTKD1, RNF32, COL8A2, MIR155HG, MRPL12, GDAP2, PARP14, ERI1, CNPY2, KRTAP4-7, LOC100507577, CYTH2, MRPS2, RAB15, RAD18, GIPR, METTL16, RNGTT, IDNK, SNHG4,
DNPH1, DNAAF19, RCBTB2, FGD4, ARMH1, SLC35F2, NEK5, CCDC28A, SNORA26, SLC43A1, MORF4L1, SAXO6, LRRIQ3, LYPLA2, MRPS12, CCNA1, H2BC21, LINC00460, AGTR1, PTK6, FANCM, APBA3, MARCHF4, OMD, LOC100132146,
MANBA, CFAP276, NME9, NRGN, PKP3, CYP27A1, SGO1, KCNG4, NDUFA6, ANKRD26, ACKR3, CYRIA, RHEBL1, FCRLB, CENPC, MRPL47, RAD51AP1, SSTR3, PRELID1, LOC100506472, PPIL6, NDUFA8, NSUN7, SPAG5, LYRM9,
MAST2, FTCDNL1, LOC100506895, HES1, PACRGL, AKAP10, GTSE1-DT, CIT, DKK2, HAUS3, TMEM272, ITGB2, NR2F2, MRPL28, GAL3ST4, H4C11, CRACR2A, NDUFA9, FRRS1, KPTN, NECTIN3-AS1, SCLY, GATM, PLA2G4C, ERP29,
LINC02872, NOLC1, NME6, EAF1, DCTPP1, QTRT2, AARS2, MYL6B, COL19A1, ADRA2A, GSPT2, CA5B, STAT5A, SLC44A3, SOX5, MIR3131, SLC16A13, PGBD1, C1orf74, PRPF38A, AMIGO1, GPR18, ALDH3A2, ENPP5, CXorf58,
ATP2C1, MTFR1L, EFCAB13, MINDY1, PDZD9, SNORD17, LINC00303, POLL, MIR3921, MDFIC, MIR21, KCTD5, PLCB1, MAP6D1, CASP6, DDX39A, MREG, IL7R, FAM149B1, HSPA4, JMJD4, PHYHIPL, CYP7B1, GSDMD, EXOC3-AS1,
MCC, POLR3K, LOC100505918, BORCS8, RIGI, FDX2, NDUFA2, CYBRD1, PCDH10, SLC39A9, FUZ, GJD3, GGH, METAP1D, SRGAP3, NUDT7, POLE3, CLSTN3, CNRIP1, QPCT, NDUFA12, C19orf73, TMEM266, MRPL27, SEMA6C,
BLVRB, MAPKAPK2, SNX2, CCDC122, CAP2, GMPPB, COX14, ELOVL7, CRBN, PROSER1, COL25A1, ABCG2, SPATS1, NUDCD1, STK35, PLAGL1, MIR4741, KCTD18, SLC8A1, RCAN3, SEPTIN9, DNAI7, NUDT8, RELA, MIR302C,
NANP, DENND1B, ABCG1, PHOSPHO2-KLHL23, LOC100131496, SNHG7, GDPD4, SERHL2, SAP30BP, CENATAC, SLC39A2, LRIG1, ADH1C, SBSN, MBD4, CYP4V2, ABCE1, RBP1, NUP42, GCNT2, RPP25L, ANAPC10, SMAGP, SNAPC5, DSN1,
MESD, DEF8, STARD8, MFAP3L, CFAP61, SSRP1, CIDEA, NLRP3, NSUN5, BTF3, CMSS1, LYPD6B, ADH5, COLQ, SRRM2, PHYHIP, GTF2F1, SEMA3E, PRMT9, PRMT7, SCAP, HDAC1, RTTN, NGDN, CCDC180,
LOC283922, C1orf53, FOXP2, CSNK1G3, DOC2A, MDC1, LOC643733, CALCRL, RPS2P32, DMAC2L, LINC00092, C9orf43, MIR3926-1, PGAP3, ANKZF1, STK32B, LIPT1, INMT, FAM151B, PIGM, BIN1, GTF2F2, TMEM267, SNPH, MTOR,
JAK2, C3orf18, ABAT, FUCA1, EPAS1, RUNDC1, LRRC75B, OLFML3, SLC27A4, MIR3912, BCKDHA, FRMD8, NOL4, NEK4, SLC25A21, KIF27, NUDT22, SORL1, ATP8B3, CLP1, JMJD7-PLA2G4B, ANTXR1, SLC16A9, COA5, LEKR1,
SNORD4A, MIR3692, ABT1, CH25H, EGFEM1P, SIRT1, TWNK, GNGT2, SLC2A4, POLR1C, NEU1, NRAS, ALPK2, AOPEP, NR2C2AP, GEMIN8, LOC730101, NPY4R, APOD, PPP1R42, BRCA1, KIF9, CWC15, LANCL1, MYCBP2,
PSORS1C2, PELO, NSMCE2, RYBP, ALKBH6, LOC285692, LRGUK, AGK, PECR, PGPEP1, LVRN, LDAH, RBM42, LOC643923, SLC12A9, MTHFSD, LOC100131289, ANKRD49, KRT23, MRPL39, H2AC15, RBBP8, CEP78, LOC389705, RPIA,
DLL3, SPIRE2, SCRN1, CD300LG, SIPA1, OGFOD3, SPDYA, SNED1, FAM184B, AGBL5, ABCD2, CITED4, POMGNT2, MCM7, KHK, PDSS1, IMP4, CNTN1, APOBEC3B, SNORD46, SNRPA, SP4, CDC26, LOC644838, SLC67A2,
P2RX6, CYP39A1, SLC35D1, PLS3, STK36, NHLRC4, SLC25A16, SLC39A14, PBX2, MGC72080, RNF180, GPR157, KLF15, HENMT1, MAJIN, NAA38, COL23A1, C20orf96, KRTAP4-6, SPICE1, PLAAT5, BST1, NECAB3, ERMARD, N4BP2,
SPAG5-AS1, NKAPD1, SMPD2, SGCZ, CD55, MRGPRE, PCDH15, NFKBIB, NPL, GRK3, JOSD2, ANG, CD320, PAF1, DLL4, PTPDC1, MPZL3, ADAM23, BTBD6, CHCHD6, ANK2, MIR128-1, MCCC1, ELOVL5, TRMO,
PLAGL2, FN3K, ALK, ARSI, C18orf54, MIR4680, MANSC1, GATB, PDE1B, MED8, MVB12A, SAMD5, MYPOP, DHX57, CIAO3, NMNAT1, LDHD, PPIL2, ELMOD2, PLEKHF1, RHOC, FBXL9P, FRAS1, FUNDC1, MTIF2,
DDIT4L, CCDC150, PCNA-AS1, NUF2, DOLK, KCNN1, KIF18B, NOL10, PIH1D2, FXYD5, C9orf163, PLEKHG5, SLC27A3, BTC, MLC1, SNORA14B, BLOC1S5, B4GALNT2, RND2, ATP5MC2, EEF2, APRT, ACCS, RNASEL, KDM4D,
PNO1, NSFL1C, FPGT-TNNI3K, ANXA4, AARSD1, MIS18A, FAM221B, SENP1, PRRT4, ADAM22, DERL2, PNPLA6, ATG4C, SNX14, ENPP1, BCL7B, INPP5F, ISM1, CWF19L1, LINC01550, SEMA5B, SLC25A26, WDCP, PDCD4, HOTTIP,
ARHGAP19-SLIT1, PM20D2, LYAR, ABHD11, MAP2K7, ADAM32, HDGF, FGF1, RTP4, SCP2, IBSP, KIF5B, CYB5D1, CPSF6, MIR3650, DZANK1, EXOC3, SLC45A2, SNORD123, GGT5, ASB8, SMIM29, SEMA6A, HPS1, MIR4320,
CEP19, POU6F1, MAD2L1, SLC40A1, PRDM1, TENT5C, PSRC1, MTX1, PTCD3, ACOX1, LINC00652, CAB39, CRYL1, RHBDL2, MAK16, MPND, CFAP300, ROM1, CABYR, NRBP2, PBXIP1, GNS, CASTOR1, SPAG17, CSTA,
FLT1, GLIPR2, SNTA1, CFAP53, RAB29, GPAT3, ASPSCR1, HAP1, B4GALT2, DONSON, RABGGTA, MATCAP1, SNRNP48, PGAP1, CDHR4, NINL, SPTSSB, AMZ2, MIR4799, SARS1, DBT, ACVR1C, EIF3I, ST8SIA5, EXOC2,
RCAN3AS, DUSP4, MLPH, SNORD32A, PRUNE1, ITGB3BP, KRCC1, CEP70, MTX3, LOC100128993, GOLPH3L, STBD1, CABLES1, RPAP1, MAPKAPK5, SLC9A2, NKX3-2, CDCA7, EGF, NR3C2, MAPKAPK5-AS1, CREB3L4, SIRT5, RANBP3L, BBOX1,
MIR3926-2, POLR3D, MYO1D, CCDC198, ITPR1, APOBEC3G, FAU, IRF7, LAMA2, APOBEC3H, RAB3A, LRRC46, HCAR1, SLC26A11, PEX11A, PXMP4, PCOTH, CCN3, PLCE1, BRD3OS, STK11IP, INSYN2A, SAPCD2, ADORA1, FAM81A,
GOLT1A, C11ORF48, CBX7, PIGF, PALMD, KCNJ6, MIR152, DYNLRB1, SLC18B1, CENPL, PAX6-AS1, AADAT, ABHD14A-ACY1, MPPE1, LIMK2, FRZB, NSL1, NBL1, KCTD13, FOXRED1, NAA80, H2BC8, GPR83, PRKRIP1, SMIM10,
SFTA1P, SLC25A39, FAM111B, CIB2, SLC16A10, SETD6, KDM6B, NDUFB5, ABITRAM, NAE1, CLDN12, PSMC4, MPI, PDCD2, PSMG3, CDKL2, MED1, PPM1E, GRIA1, GJC3, S100A1, HCST, PPM1M, CEP135, CTU2,
METTL15, EML1, SPRYD3, MPP2, CIMAP3, RNF224, DNAJC28, CEP131, NAXE, SNORA38, LARP6, PEX19, CYBA, DOLPP1, ADAMTS12, MIR148A, CHTF18, MAP2K5, SCN1B, LCMT1, ALDH3A1, NCAPG, SLC9A7P1, GSTT1, CLN6,
BCAM, C1R, MEGF11, NAP1L3, MSH2, GMIP, ISY1, KAT5, GPR63, ERBB3, LOC100129361, RAB14, PEX10, LZTR1, COX5B, CRIP3, STARD13, EFCAB7, LOC730102, OBI1, NDUFAF3, NDUFAF6, BAALC-AS2, SNORD33, LMBRD1,
GUSBP5, PINK1, CCNJL, SMPD1, H2AC20, CTIF, FBXW9, HSD11B1L, PIGX, MCM10, SHF, LOC100505715, ENY2, HOGA1, MORF4L2, LOC100287015, CFAP206, MIR133A1, GGACT, CPN2, FAM161A, ARHGAP33, CTDSPL, RPUSD1, AQP11,
RAD51AP2, ISG20, GNE, CCDC138, ENPP4, CLYBL, EFCAB6, FOXRED2, HPGD, EPOP, C8orf33, PNPLA2, BCAT2, KIAA1549, GABRR1, LOC100506474, SKA3, SGCE, GPR162, ASPHD1, IGFBP5, SDF2L1, POLD3, SEMA4F, PLCXD3,
FBXO47, ANTKMT, ACAD8, PTPA, PET100, FAM53A, NPM2, MCIDAS, ABHD14A, RAVER1, C17orf107, ANAPC1, ALG12, AK7, ELOVL3, LGI3, LRRC56, LIPT2, NXF1, PAN2, LINGO1, PLAU, LLPH, LOC100499194, MYCT1,
PGRMC2, KRT19, CFAP126, HACD4, SNORD74, PNKP, CPNE8, MRPL43, LINC01816, LOC100499484, GCA, ST13P4, PRXL2A, CDC23, PAAF1, RRAS, SLC39A10, SOD3, CCNO, NGLY1, SLC7A6OS, EEFSEC, CAMK2N2, SNORA71D, ALOX5AP,
CENPU, FBXO46, RFX5, CDCP2, MRPL57, OSBPL1A, PRDX1, SLC8B1, LOC646626, KIF15, LCAT, POLRMT, PIGB, KCTD19, PRH1-PRR4, MRPL24, CHMP2A, MSMO1, GSDMC, RNF207, NIT1, DHX38, APOC1P1, RDH13, PARVG,
MIR17, PKP1, IDH3B, GRIA4, SLC25A42, PFDN2, RAB4B-EGLN2, SCAND1, C20orf141, SLC25A35, FANCC, BBS5, MTRF1, NEURL1B, LOC100506085, GALNS, MYO1B, C10orf71, CXADR, SLFN13, PPP1R7, MRPS9, ITGB8, BPI, BMP3,
MFNG, CCDC13, AFAP1L1, HSP90B3P, DDX60, GRK6, KRTAP4-12, ROGDI, GCC2, POLR3F, METTL6, GSTCD, HERC4, HPDL, FOXJ3, MIR3936HG, FAM47E-STBD1, GIMAP2, OIP5-AS1, C17orf75, ST6GALNAC3, BOLA3-DT, ATG9A, BRME1, LOC81691,
PEX26, BBS7, GLS2, MBLAC2, SCLT1, PPA1, SLC12A8, AKAP1, CELSR3, RPA2, CLSTN2, PLCXD1, CORIN, GSTM4, SPTBN5, BAZ1A, GLYATL1, NFRKB, RPL7L1, CLDN1, KNOP1, RGS7, SEC11C, ADCY4, SNORA50C,
MATN2, PPP2R3C, RIN1, CDH24, H2BC10, LIN7C, SEMA4B, LOXL4, GRWD1, L2HGDH, LOC344967, PHTF1, DHRS4, RFC5, MCM8, CACHD1, HACL2, SLC9B1, CLIP2, IDH3A, MYBBP1A, EFHC2, CDCA5, KIAA1143, B3GNT5,
COASY, NUDT12, HTR2A, CSMD2, CSNK1E, EXOSC9, C14orf132, BTN3A2, POLQ, ERICH6, LINC00612, CHAC2, ALDH6A1, CNPY4, LOC400940, NCDN, COA6, CARD10, RNF217, EXOSC2, KIF18A, RNU4ATAC, C22orf15, CUL9, FGFBP2,
EXO5, ANAPC7, DPH1, INTS4, ARSL, PKD1L1, PFAS, SMIM26, PRPF4, CEP41, NT5C, DHX30, ARG2, SPATA7, CHCHD4, SPECC1, RASGEF1B, SLC31A1, PRXL2C, MFAP4, WASHC5, CHST4, PITPNC1, AMACR, NHLRC1,
ADCK5, CRYGS, ERP44, CYB5R1, H2AC17, SLC39A8, ELOF1, EIF4A1, SLC16A11, LOC100507053, EXPH5, C7orf57, CFI, SCARNA3, RAB20, CENPA, KDM8, EGLN3, FBXO27, CSNK2A2, LRRC20, GNPTG, CAPS2, ISYNA1, GRAMD1B,
KIF14, HAPLN1, REM1, RTL10, DNAAF11, SNORD105, QARS, RAET1L, POM121L2, PEX11G, CGN, PICK1, LOC400548, ATP5MC1, ACBD6, IL21R, ISG20L2, PDK2, AGFG2, CIAO2B, RABL3, P2RX5-TAX1BP3, CEP152, MAPT, ATP8B4,
COA1, NIF3L1, CBY1, GPATCH4, SLC26A4, EPB41L5, CAPN5, PDLIM3, SLC30A5, MCPH1, SLC19A3, C18ORF21, INMT-MINDY4, ACMSD, RNASEH1, LYPD5, HERPUD1, RPUSD4, DNAAF5, PTRHD1, FLOT2, CCDC15, CES1, ZNF473CR, CFAP91,
SLC25A53, KREMEN1, PFKM, NDNF, DVL2, IL12A, CDC42EP5, SLC44A1, MIR4767, MRPL9, SLC9A6, DDX42, SEC22C, MIR195, NEFL, SH3PXD2A, METTL13, GPRIN1, DDX23, SPPL2A, IMPA2, SLEAR, MIR4483, LDLRAD3, CDK20,
PHF7, PSKH1, BTBD9, MINPP1, GM2A, POLR2I, A2M, PPM1J, GUCY1A2, RBM25, IKZF5, PWP1, DNAJC17, LRCH3, HLA-H, IFT122, HMCES, CHN1, ERAL1, SPATA13, AGBL3, ECT2L, ENTPD3-AS1, KCNT2, PRKCSH,
ACSS2, PCED1A, CIPC, EMP3, NUDT16L2P, MIR3160-1, ANKRD22, CFAP410, LOC728743, ABHD12, MIR4738, CHFR, NTHL1, FKBP14, RRP7BP, C22orf23, EXD2, LINC00482, MGC27382, MYADM, MATN3, SEMA3C, LOC728024, OTX1, PPP1R37,
HHIPL1, REXO4, MCRIP1, MICOS13, MYCBP, NR4A3, CAPS, SLC66A3, ANKFY1, CHUK, MCRS1, EEF1G, RGS9, PTENP1, STK3, CFAP52, PARP10, PRRC2B, MCMDC2, CCDC169-SOHLH2, LOC554223, FERRY3, SMOC1, PPP5C, FAM229B,
CA11, PARPBP, ENO4, CFAP73, DLX3, CNGA3, NKAIN2, RHOBTB2, MIR302A, C2CD4D, NR1H3, IGFBPL1, MIR367, GTF2H3, POGZ, ANKRD9, DDX59, H2AC25, COA4, PLA2G7, LITAF, LYRM7, DCLRE1C, CEP72, MRPL49,
HTR7, CPT1C, ANKS1A, IMMP1L, PIGG, MMP1, MGMT, OCEL1, ARAP3, BLTP2, MYCL, RAB1B, CCDC124, MIR639, KLHDC4, RANBP10, LOC100507462, MIR4678, ST7-AS1, PDSS2, LGALSL, GATD3, AFG3L1P, BLM, MAN1C1,
ACP7, SLC25A10, SLC9A9, DOK4, CFAP45, ODF2, RSPH1, SPRED3, CCDC191, GNB1L, HDAC9, GRIK1, SNORD100, NUDT17, FCHO1, ADAT1, EPHX2, RSAD2, PCDHGC5, EMCN, PIGS, PHB1, ABCA9, ANKRD31, SLC16A6,
LIN52, CHMP4A, PRTFDC1, SLC6A13, HOTAIR, CRYBA2, APBB3, GUCD1, DTX3, CCDC169, INTS12, CPA6, COMMD4, CENPBD1P, PRPF40B, NCAM2, IQCB1, L3HYPDH, PSMD5, APOO, PRMT3, CALHM4, SNORD28, DNAJC12, SLC25A17,
MAD1L1, RHPN1, BBS1, ADAMTS3, PARP3, MIR4289, STK17A, GADL1, INTS5, PALM2AKAP2, PCCA, GPR137C, IQGAP1, SNORD65, MSANTD3-TMEFF1, LINC00685, ALDH1L1, KLHL24, KIAA0753, NIPAL1, EMILIN2, ADIRF, CELF4, HMGCL, FAM110A,
FKTN, RIIAD1, RAE1, REEP6, KCTD11, MIR298, HOXA10, CRADD, MIR99B, NPPC, C1QTNF6, MRPL41, ERMAP, SLC25A23, ROS1, MLF1, RPL15, SLC15A4, DNAJC27-AS1, C1QTNF1, SMPDL3B, SMO, C1QTNF2, NUB1, HEMK2,
DCXR, DDX19B, DHRS11, SRFBP1, MMAB, REEP4, HPS5, COLEC10, HIVEP3, DIAPH1, ERH, PLOD3, NDUFS5, CDC20B, FKBP8, COQ8A, MRFAP1, EIF2B1, CHEK1, KYNU, GGCT, CRYAB, LRTOMT, MAP1LC3C, FBXL18,
RPTN, P2RX5, HELLS, CYREN, ECD, MACROD1, CRYBG1, PEMT, EIF2B3, RGS17, HMGA1P7, INTS15, SEC16A, CA9, CCDC184, GALE, CFAP263, CHD1, MBOAT1, HOPX, APH1B, COL13A1, HSF2, DUS2, LGR5,
SLC39A12, LINC00574, OSGEP, AGPAT5, RRP7A, SLC38A6, CILP, CHMP5, B3GALNT1, MIR320A, KMO, PTPN18, ACOT8, ISOC1, NUP93, CAMK1G, SH3RF3, ABHD6, NDUFAF4, ERO1B, ACTC1, CEP104, LRRC36, LDLRAD2, ISL2,
IRF3, FRK, RAB40B, TRMT9B, PRSS35, BSN-DT, SLIRP, LMO1, MMP10, CPAP, HINT1, GTF3C5, CIMIP2C, CCDC174, MAP4K2, IL4I1, HS1BP3, PDCL3, HK2, PCDH9, SART3, EPN1, LAMTOR4, MIR3658, MAB21L1,
FLVCR2, SFT2D1, CATSPERE, PROCR, SCOC, C5orf52, CFAP70, NUDT19, PLEKHB2, PIP5K1A, SPATS2L, FAM117A, BICRAL, DPF3, RFC3, ARHGAP26, CTSV, AFG1L, CCDC163, LIMA1, INPP4B, INTS10, ST8SIA1, DYNLRB2, SREK1IP1,
SMIM7, SNX1, ACTR5, CYP2S1, MCF2L2, PHOSPHO2, SPIN4, GPRC5B, DTNB, ARHGAP19, COQ3, CIZ1, SGSH, SERPINA6, ARL1, PRKAR1A, LYRM2, C2CD4B, KRAS, CTSS, BNIP1, MRPL20, H2BC5, NNT, EEF1AKMT1,
ROBO4, EIF4EBP2, MRI1, SLC27A2, SERGEF, NOP16, GSTTP2, MIR4295, RAET1G, PM20D1, EIF5B, MX2, SLC46A1, CYB561, HPSE, STEAP2, PEG10, NMRAL2P, PTP4A1, GADD45G, CRAT, SACK1B, ARFIP2, PPP1R14C, MAPKAPK3,
DCLK1, RUVBL1, E2F8, DDO, SLC43A2, GBP4, E2F5, MMRN2, CHMP1A, POLR2D, AMZ2P1, LOC100128398, GNMT, ARSA, POMT1, RGL2, CARMIL1, ADAMTS9, ERG, POLB, ARHGAP22, DPY19L4, CIAPIN1, PPIF, GBP6,
MIR575, KLHL4, NAV3, SLC12A6, SDHAF1, HOXD1, ME1, DERL3, IFT22, FXR1, H4C1, ATP1A1-AS1, CPA1, PRECSIT, PRKN, MRM2, ARHGEF38, ARV1, ARC, MX1, SCARA5, PSME1, CFAP119, SLPI, MTF1,
ALDOA, PLA2R1, DDHD2, EID2, SNAI3, LOC100288181, C15orf40, RRP9, ARAP1, NTF3, NUP188, QRFP, FAIM2, MRTFB, SRPRA, PEBP1, SIRT2, STK32A, DFFB, ARHGAP32, RABEP2, PNPT1, PTCHD4, NKIRAS1, DCLRE1B,
EPHB6, NAT10, CKAP5, RHPN1-AS1, CPNE2, SLC16A1, POP7, PSMC3IP, PXYLP1, NICN1, PKIG, ECE2, CLEC11A, PDIA4, HIGD2A, CLCN7, BSCL2, SAMD9L, HYI, PLAC8, CCNYL1, LOC100130899, GBP1P1, FDXACB1, AVIL,
ABCC1, RPA1, LRRC23, CLPTM1L, ACP3, APBB2, GAD1, ESCO2, DPCD, GNPDA2, LRFN3, RNF25, SLC25A27, MAGEE1, AKR1C3, OFD1, DRC2, PALLD, TLCD3A, JAK3, RNF157, PPARGC1A, PTCH1, SARS2, CCL7,
RFX3, C5orf34, DHRS7, FAM50B, SIDT1, MIR3646, FIRRM, BCO1, FIGNL1, RSRC1, MIR497, DPH3, NDUFA5, H2AC16, MIR345, SEC24A, LOC100270804, CASP12, MOAP1, MIR623, NDUFB9, LINC00597, SIRAL1, NDUFAF1, RBL1,
IMPA1, CPLANE2, ERCC3, MIR4645, PLS1, PMCH, BCS1L, ARTN, RGS7BP

Gene list: H3K4me1_Bone Marrow Derived Mesenchymal Stem Cell Cultured Cells
